squamouscell
Homo sapiens, Harmonizome dataset GeneRIF Biological Term Annotations

Set type: biological term
Association: gene-biological term associations from literature-supported statements describing functions of genes
Measurement: association by literature curation

Genes (38):
IGF1R TIAM1 PDPN PTGS2 TP63 PAK4 CRABP1 S100A11 KRAS GHR EXOC4 TP73 VDR TP53 CYP3A5 SLC39A6 HIF1A SEPTIN1 KLRB1 FRA11F CDKN1A COL7A1 EPHA2 ADRB1 CYP3A4
EGFR CYP2E1 IGF1 CYP1A1 NDRG2 CYP2C8 GSTP1 ERBB2 SOD2 PXN BCL9 TNFRSF6B ADRB2
